Set: tRNA methyltransferase complex
Species: Homo sapiens
Database: Harmonizome dataset GO Cellular Component Annotations 2025
Description: A multimeric protein complex involved in the methylation of specific nucleotides in tRNA. (Gene Ontology, GO_0043527)
Link: http://amigo.geneontology.org/amigo/term/GO:0043527
Set type: cellular component
Association: gene-cellular component associations from curated gene annotations
Measurement: association by literature curation

Genes (11):
- HSD17B10 (hydroxysteroid 17-beta dehydrogenase 10)
- METTL1 (methyltransferase 1, tRNA methylguanosine)
- THUMPD2 (THUMP domain 2 tRNA and snRNA guanosine methyltransferase)
- THUMPD3 (THUMP domain 3 tRNA guanosine methyltransferase)
- TRMT10C (tRNA methyltransferase 10C, mitochondrial RNase P subunit)
- TRMT11 (tRNA methyltransferase 11)
- TRMT112 (tRNA methyltransferase activator subunit 11-2)
- TRMT6 (tRNA methyltransferase 6 non-catalytic subunit)
- TRMT61A (tRNA methyltransferase 61A)
- TRMT61B (tRNA methyltransferase 61B)
- WDR4 (WDR4 tRNA N7-guanosine methyltransferase non-catalytic subunit)
